# MAP kinase tyrosine phosphatase activity (GO:0033550)

Organism: Mus musculus
Source: miEAA, GO Annotations indirect mature

microRNAs (29):
- mmu-miR-706
- mmu-miR-129-5p
- mmu-miR-466i-3p
- mmu-miR-185-5p
- mmu-miR-101a-3p
- mmu-miR-450a-5p
- mmu-miR-9-5p
- mmu-miR-1942
- mmu-miR-124-3p
- mmu-miR-335-3p
- mmu-miR-3473a
- mmu-miR-544-3p
- mmu-miR-29b-3p
- mmu-miR-3082-5p
- mmu-miR-223-3p
- mmu-miR-1298-5p
- mmu-miR-1954
- mmu-miR-5101
- mmu-miR-329-3p
- mmu-miR-296-3p
- mmu-miR-1192
- mmu-miR-3095-3p
- mmu-miR-494-3p
- mmu-miR-702-3p
- mmu-miR-362-3p
- mmu-miR-495-3p
- mmu-let-7b-5p
- mmu-miR-149-5p
- mmu-miR-882
